TG(20:2n6/22:6(4Z,7Z,10Z,13Z,16Z,19Z)/22:4(7Z,10Z,13Z,16Z))
Homo sapiens, Harmonizome dataset HMDB Metabolites of Enzymes

Link: http://www.hmdb.ca/metabolites/HMDB53632
Set type: metabolite
Association: protein-metabolite associations by manual literature curation
Measurement: association by literature curation

Genes (34):
PNPLA3 PNLIP MOGAT2 LPL CPT2 CEL P4HB APOC3 CD36 MTTP DGAT1 APOA4 LIPA PNLIPRP2 APOA5 CPT1B CES1 APOE PNLIPRP1 LIPG CPT1A SLC27A1 MGLL CETP DGAT2
LIPE MOGAT3 APOB LIPF PLB1 PNPLA4 LIPC APOA1 MOGAT1
